Organism: Homo sapiens
Source: DisGeNET, all sources
Class: Pathologic Function

Score 0.1 to 0.3 (15):
- AHCY (adenosylhomocysteinase)
- COL4A1 (collagen type IV alpha 1 chain)
- COL4A2 (collagen type IV alpha 2 chain)
- ATN1 (atrophin 1)
- B4GALNT1 (beta-1,4-N-acetyl-galactosaminyltransferase 1)
- HTRA1 (HtrA serine peptidase 1)
- RARS1 (arginyl-tRNA synthetase 1)
- ST3GAL5 (ST3 beta-galactoside alpha-2,3-sialyltransferase 5)
- CACNA1G (calcium voltage-gated channel subunit alpha1 G)
- CYP7B1 (cytochrome P450 family 7 subfamily B member 1)
- AP5Z1 (adaptor related protein complex 5 subunit zeta 1)
- SLC39A14 (solute carrier family 39 member 14)
- MSTO1 (misato mitochondrial distribution and morphology regulator 1)
- NKX6-2 (NK6 homeobox 2)
- RFT1 (RFT1 glycolipid translocator homolog)

Disease: Hyperintensity of cerebral white matter on MRI
UMLS: C2938912
